Disease: Osteodystrophy
Species: Homo sapiens
Database: DisGeNET, all sources
UMLS: C0264009
Class: Disease or Syndrome; Congenital Abnormality

Score below 0.1, mostly text-mined (7):
TBC1D24, GNAS, PTH, ACVR2A, CYP27B1, GPR35, IGF1
